TMEM94
Homo sapiens, miEAA, NPInter mature

microRNAs (2):
- hsa-miR-193b-3p
- hsa-miR-877-3p
